GO term: positive regulation of heterochromatin formation
Species: Mus musculus
Database: Gene Ontology annotations
Description: Any process that activates or increases the frequency, rate or extent of heterochromatin formation.
Identifier: GO:0031453
Synonyms: positive regulation of heterochromatin assembly; up regulation of heterochromatin formation; up-regulation of heterochromatin formation; upregulation of heterochromatin formation
Parent terms: is a regulation of heterochromatin formation; is a positive regulation of cellular component biogenesis; is a positive regulation of heterochromatin organization
Regulates: positively regulates heterochromatin formation
Aspect: biological process
Evidence codes: IEA electronic annotation; ISO sequence orthology; ISS sequence or structural similarity

Genes annotated directly (2):
- Tpr (translocated promoter region, nuclear basket protein): involved in, ISS; ISO
- Cdk2 (cyclin dependent kinase 2): involved in, IEA; ISO
